# increased creatine kinase level

Organism: Mus musculus (genes given as human orthologs)
Source: Harmonizome dataset MPO Gene-Phenotype Associations
Set type: phenotype
Association: gene-phenotype associations from phenotyping studies of knockout mice
Measurement: association by various assays depending on phenotype

increased level of the enzyme that catalyzes the reversible transfer of creatine to phosphocreatine (Mammalian Phenotype Ontology, MP_0020280)

Genes (19):
- COL4A1 (collagen type IV alpha 1 chain)
- MPV17 (mitochondrial inner membrane protein MPV17)
- EPB41 (erythrocyte membrane protein band 4.1)
- CAV3 (caveolin 3)
- ZMPSTE24 (zinc metallopeptidase STE24)
- NOS3 (nitric oxide synthase 3)
- CAPN3 (calpain 3)
- DYSF (dysferlin)
- FKRP (fukutin related protein)
- ZDHHC13 (zDHHC palmitoyltransferase 13)
- SGCD (sarcoglycan delta)
- GHR (growth hormone receptor)
- SGCA (sarcoglycan alpha)
- LARGE1 (LARGE xylosyl- and glucuronyltransferase 1)
- SYNC (syncoilin, intermediate filament protein)
- IGHMBP2 (immunoglobulin mu DNA binding protein 2)
- ITGA7 (integrin subunit alpha 7)
- DMD (dystrophin)
- SGCG (sarcoglycan gamma)

Link: http://www.informatics.jax.org/searches/Phat.cgi?id=MP:0020280
